Pulmonary artery hypoplasia
Homo sapiens, Human Phenotype Ontology gene annotations

Underdevelopment of the pulmonary artery.

Identifier: HP:0004971
Synonyms: Underdeveloped lung artery; Underdeveloped pulmonary artery
Parent terms: is a Abnormal pulmonary artery morphology

Genes with this phenotype in their diseases (9):
- MYH7 (myosin heavy chain 7): dilated cardiomyopathy 1S (OMIM:613426, occasional)
- PLXND1 (plexin D1): Common arterial trunk (ORPHA:3384, very rare)
- AASS (aminoadipate-semialdehyde synthase): Hyperlysinemia (ORPHA:2203, occasional)
- MED16 (mediator complex subunit 16): Guillouet-Gordon syndrome (OMIM:621220, 1/20)
- MGP (matrix Gla protein): Keutel syndrome (OMIM:245150)
- MMP21 (matrix metallopeptidase 21): heterotaxy, visceral, 7, autosomal (OMIM:616749, 2/14)
- TRAIP (TRAF interacting protein): Seckel syndrome 9 (OMIM:616777, occasional)
- ALDH1A2 (aldehyde dehydrogenase 1 family member A2): diaphragmatic hernia 4, with cardiovascular defects (OMIM:620025, 1/3)
- CCDC22 (CCC complex scaffolding subunit CCDC22): Ritscher-Schinzel syndrome 2 (OMIM:300963, 1/5)
